ARNTL2 (basic helix-loop-helix ARNT like 2)
Homo sapiens, ChEA3 tissue library, muscle

Content: genes co-expressed with the factor in samples of this tissue

Co-expressed genes (300):
ITGA2, NRIP3, DYRK3, IFNWP19, UBA6, UAP1, PI4K2B, ERI1, EDEM1, SEC23B, ACTR3, CDCP1, ARPC5, ENTPD7, ITGB1, DOCK7, CDK17, GALNT4, MTCL3, SERPINB8, RIPK2, CAP1, ACSL4, INSYN2B, PLAUR,
ADSS2, YES1, MSN, TMEM165, ACLY, GLIPR1, IFNE, SEC23A, LRRC59, TMED2, EIF2AK4, RAB3B, CLTC, MCFD2, SOAT1, GNAI3, TMED7-TICAM2, WDFY1, TWF1, SGTB, SLC9B2, MGAT2, EXT2, PLEK2, CCIN,
SMURF2, TMED7, EMC1, KIAA1549L, POP1, CORO1C, IKBIP, SLC25A43, CMTM6, CLIC1, IQGAP1, COPB2, SRGN, IFNA1, SGPP1, MINPP1, CAPZA1, BBS7, TMEM87B, UGGT1, COPB1, AXL, ATP11C, RP2, DPY19L1,
YIPF5, EIF5A2, UHRF2, ANTXR2, TMEM181, CALU, DCBLD2, LMAN1, GTF2E2, PTPRJ, E2F7, SPRED1, CAPN2, WDR36, ANKIB1, DOCK5, GNB4, UBASH3B, SLC39A14, STX2, XPO6, PAPSS2, ADAMTS6, ZMPSTE24, SPTLC2,
ARSJ, SEC22C, WDR1, FAS, SLC71A2, GNG12, ZNF215, FAM114A1, FRMD6, GFPT2, NCEH1, MICB, STK17A, UTP25, PGM3, ADPGK, CCDC71L, SPOCD1, STAMBPL1, MSANTD3, PGM2, TLN1, CKAP4, SLFN11, SLC39A9,
ATP13A3, ANKRD42, SURF4, NRP1, COPG1, DNAJC1, RASA2, ALCAM, CEP164, PDCD1LG2, ARPC1B, TUBB8P1, PHLDA1, CASP4, SNX14, CLMP, HPS3, STT3A, SERPINE1, SLFN12, RPE, ASCC3, SNX7, COPA, PAFAH1B2,
TMX1, SLC20A1, RECQL, DCBLD1, ALDH18A1, SSR3, ASL, BZW1, SLC35G2, VIM, RAP1B, SLC9A7, CEP170, SEC14L2, CTTN, ADAM9, AP3B1, KLHL5, FICD, ERO1A, RBM45, COL13A1, TARS1, PHTF1, RCN3,
KDELR3, TRPV2, CNIH3, CDC50A, ANO10, SPRED3, TCP11L1, ANXA1, ZDHHC20, RGS4, STX12, HERC4, L3MBTL3, TBL2, IFNA13, HIF1A, EDEM3, MYOF, MLKL, PRKAA1, TUBA1C, ZDHHC13, RPN1, ADGRL4, FRMD4A,
SEL1L3, BAZ1A, VANGL1, ARFGAP3, RDH11, ATP6V1A, ATP2C1, SLC9D1, TNFRSF10D, POLH, TAF1B, SLC7A11, PICALM, RARS1, SLC30A7, FUT8, ATL3, TTPAL, FCRLB, RP11-686D22.3, OSMR, MCUB, SEC24D, RAB32, MEAK7,
RAB8B, SSR1, LPXN, GPR176, NOTCH2, RAP2B, CDYL2, RNF145, RGS17, SYNJ2, DNAJC3, RP11-541M12.3, ULBP3, ITGB3, ALG2, SRPX, SWAP70, PLCB3, ERLIN1, PRKCI, KLHL9, PARP4, NCOA7, MANEA, GNG11,
TMOD3, GNPNAT1, SELENOT, HSPA13, CPD, NECAP2, PIP4K2A, PWP1, IKBKE, CD44, NUMB, RP3-468K18.6, TMX3, CFAP97, MMP14, SLC41A2, VEGFC, CUL4B, SLFN5, SAR1A, TM7SF3, SIPA1L1, TDP1, RGS20, MYO5A,
CDR2, FGF2, TBC1D9, SLC2A13, TMEM171, SLC39A11, CRK, TXNDC5, ZNF175, ARFIP1, CAPRIN2, LRP11, ARCN1, DTD1, OSTF1, ARSK, MILR1, JOSD1, SPTLC1, FUCA2, DUSP18, CENPI, LIF, SPHK1, RALB
